Organism: Drosophila melanogaster
Source: FlyEnrichr library GO Biological Process 2018
Set type: genes annotated to a Gene Ontology biological process

Genes (140):
- Abl (Abl tyrosine kinase)
- Ack (Activated Cdc42 kinase)
- Ack-like (Activated Cdc42 kinase-like)
- Adck1 (aarF domain containing kinase 1)
- Aduk (Another Drosophila Unc-51-like kinase)
- Akt (Akt kinase)
- Argk1 (Arginine kinase 1)
- Ask1 (Apoptotic signal-regulating kinase 1)
- Atg1 (Autophagy-related 1)
- aux (auxilin)
- awd (abnormal wing discs)
- babo (baboon)
- ball (ballchen)
- bsd (back seat driver)
- bsk (basket)
- bt (bent)
- btl (breathless)
- Cad96Ca (Cadherin 96Ca)
- CaMKI (Calcium/calmodulin-dependent protein kinase I)
- Cdc2rk (Cdc2-related kinase)
- cdi (center divider)
- Cdk12 (Cyclin-dependent kinase 12)
- CG10177 (uncharacterized protein)
- CG12147 (uncharacterized protein)
- CG1227 (uncharacterized protein)
- CG17010 (uncharacterized protein)
- CG17698 (uncharacterized protein)
- CG2201 (uncharacterized protein)
- CG2577 (uncharacterized protein)
- CG31643 (uncharacterized protein)
- CG3277 (uncharacterized protein)
- CG34384 (uncharacterized protein)
- CG3534 (uncharacterized protein)
- CG3544 (uncharacterized protein)
- CG3631 (uncharacterized protein)
- CG4629 (uncharacterized protein)
- CG4839 (uncharacterized protein)
- CG4945 (uncharacterized protein)
- CG6800 (uncharacterized protein)
- CG7094 (uncharacterized protein)
- CG7328 (uncharacterized protein)
- CG7335 (uncharacterized protein)
- CG7551 (uncharacterized protein)
- CG7766 (uncharacterized protein)
- CG8298 (uncharacterized protein)
- CG8475 (uncharacterized protein)
- CG8565 (uncharacterized protein)
- CG9886 (uncharacterized protein)
- CG9962 (uncharacterized protein)
- CkIIalpha (casein kinase IIalpha)
- Cks30A (Cyclin-dependent kinase subunit 30A)
- Cyt-c-d (Cytochrome c distal)
- Cyt-c-p (Cytochrome c proximal)
- Dgk (Diacyl glycerol kinase)
- Dgkepsilon (Diacyl glycerol kinase epsilon)
- Dsor1 (Downstream of raf1)
- Egfr (Epidermal growth factor receptor)
- Eip63E (Ecdysone-induced protein 63E)
- Erk7 (Extracellularly regulated kinase 7)
- Etf-QO (Electron transfer flavoprotein-ubiquinone oxidoreductase)
- fab1 (fab1 kinase)
- fj (four-jointed)
- for (foraging)
- fray (frayed)
- fu (fused)
- gish (gilgamesh)
- grp (grapes)
- Haspin (haspin)
- Hipk (Homeodomain interacting protein kinase)
- hpo (hippo)
- hppy (happyhour)
- htl (heartless)
- IKKbeta (I-kappaB kinase beta)
- IKKepsilon (I-kappaB kinase epsilon)
- inaC (inactivation no afterpotential C)
- KP78a (KP78a)
- KP78b (KP78b)
- ksr (kinase suppressor of ras)
- lic (licorne)
- Lk6 (Lk6 kinase)
- Lkb1 (Lkb1 kinase)
- MAPk-Ak2 (MAP kinase activated protein-kinase-2)
- Mekk1 (Mekk1)
- meng (meng-po)
- mnb (minibrain)
- Myt1 (Myt1)
- Nagk (N-acetylglucosamine kinase)
- niki (nimA-like kinase)
- nmo (nemo)
- nonC (no-on-and-no-off transient C)
- p38a (p38a MAP kinase)
- p38b (p38b MAP kinase)
- p38c (p38c MAP kinase)
- Pak (p21-activated kinase)
- par-1 (par-1)
- Pask (PAS kinase)
- Pdk1 (Phosphoinositide-dependent kinase 1)
- Pfrx (6-phosphofructo-2-kinase)
- Pi3K59F (Phosphatidylinositol 3-kinase 59F)
- Pi3K92E (Phosphatidylinositol 3-kinase 92E)
- Pi4KIIIalpha (Phosphatidylinositol 4-kinase III alpha)
- PIP4K (Phosphatidylinositol 5-phosphate 4-kinase)
- Pk34A (Protein kinase at 34A)
- Pkc53E (Protein C kinase 53E)
- Pkc98E (Protein C kinase 98E)
- Pkcdelta (Protein kinase C delta)
- Pkg21D (Protein kinase, cGMP-dependent at 21D)
- pll (pelle)
- png (pan gu)
- PNKP (Polynucleotide kinase 3'-phosphatase)
- rdgA (retinal degeneration A)
- Ret (Ret oncogene)
- RIOK1 (RIO kinase 1)
- rl (rolled)
- S6k (Ribosomal protein S6 kinase)
- sax (saxophone)
- sev (sevenless)
- sff (sugar-free frosting)
- sgg (shaggy)
- Sik2 (Salt-inducible kinase 2)
- Sik3 (Salt-inducible kinase 3)
- Sk1 (Sphingosine kinase 1)
- Sk2 (Sphingosine kinase 2)
- sktl (skittles)
- slpr (slipper)
- Src64B (Src oncogene at 64B)
- Ssl (Suppressor of Stellate-like)
- sti (sticky)
- Strn-Mlck (Stretchin-Mlck)
- Suv3 (Suv3 helicase)
- Tak1 (TGF-beta activated kinase 1)
- Tie (Tie-like receptor tyrosine kinase)
- tkv (thickveins)
- Tlk (Tousled-like kinase)
- Tssk (Testis-specific serine/threonine kinase)
- Vps15 (Vacuolar protein sorting 15)
- wal (walrus)
- wit (wishful thinking)
- wnd (wallenda)
- Wnk (Wnk kinase)

Gene set: phosphorylation (GO:0016310)
